# 2-(2-(4-(4-nitrobenzyloxy)phenyl)ethyl)isothiourea methanesulfonate

Organism: Homo sapiens
Source: Harmonizome dataset CTD Gene-Chemical Interactions
Set type: chemical
Association: gene-chemical associations by manual literature curation
Measurement: association by literature curation

Genes (10):
- ABCB1 (ATP binding cassette subfamily B member 1)
- BDKRB1 (bradykinin receptor B1)
- GRIA1 (glutamate ionotropic receptor AMPA type subunit 1)
- HIF1A (hypoxia inducible factor 1 subunit alpha)
- MAPK1 (mitogen-activated protein kinase 1)
- MAPK3 (mitogen-activated protein kinase 3)
- NOS1 (nitric oxide synthase 1)
- SLC8A1 (solute carrier family 8 member A1)
- SLC8A3 (solute carrier family 8 member A3)
- TGFB1 (transforming growth factor beta 1)

Link: http://ctdbase.org/detail.go?type=chem&acc=C101670
